Organism: Saccharomyces cerevisiae S288C
Source: Saccharomyces Genome Database phenotype annotations

Genes whose perturbation gives this phenotype (1):
- PNC1 (nicotinamidase): overexpression, classical genetics, PNC1 overexpression partially restores replicative lifespan that is decreased as a result of treatme PMID:14729974

Phenotype: replicative lifespan: increased (nicotinamide)
Parent terms: is a replicative lifespan: increased
